Organism: Drosophila melanogaster
Source: Alliance of Genome Resources curated wild-type expression

Genes expressed here (32):
- ase (asense): (embryonic stage 13, RNA in situ) PMID:16631157
- cas (castor): (embryonic stage 17, immunohistochemistry) PMID:16631157; (embryonic stage 13, immunohistochemistry) PMID:16631157
- CG5854 (uncharacterized protein): (embryonic stage 14, RNA in situ) PMID:15501232; (embryonic stage 13, RNA in situ) PMID:15501232; 2 more
- cyc (cycle): (embryonic stage 14, RNA in situ) PMID:15501232; (embryonic stage 13, RNA in situ) PMID:15501232; 2 more
- CycE (Cyclin E): (embryonic stage 16, RNA in situ) PMID:15501232; (embryonic stage 14, RNA in situ) PMID:15501232; 2 more
- dve (defective proventriculus): (embryonic stage 16, RNA in situ) PMID:15501232; (embryonic stage 13, RNA in situ) PMID:15501232; 2 more
- elav (embryonic lethal abnormal vision): (embryonic stage 13, immunohistochemistry) PMID:16631157; (embryonic stage 17, immunohistochemistry) PMID:16631157
- en (engrailed): (embryonic stage 13, immunohistochemistry) PMID:16631157; (embryonic stage 17, immunohistochemistry) PMID:16631157
- fd59A (forkhead domain 59A): (embryonic stage 13, RNA in situ) PMID:16631157
- fkh (fork head): (embryonic stage 17, RNA in situ) PMID:16631157
- Gad1 (Glutamic acid decarboxylase 1): (embryonic stage 17, RNA in situ) PMID:16631157
- goe (gone early): (embryonic stage 15, RNA in situ) PMID:15501232; (embryonic stage 13, RNA in situ) PMID:15501232; 2 more
- HGTX (HGTX): (embryonic stage 16, RNA in situ) PMID:15501232; (embryonic stage 15, RNA in situ) PMID:15501232; 2 more
- jing (jing): (embryonic stage 14, in situ reporter) PMID:21061019
- kuk (kugelkern): (embryonic stage 14, RNA in situ) PMID:15501232; (embryonic stage 16, RNA in situ) PMID:15501232; 2 more
- lov (jim lovell): (embryonic stage 17, RNA in situ) PMID:16631157; (embryonic stage 13, RNA in situ) PMID:16631157
- nerfin-1 (nervous fingers 1): (embryonic stage 13, RNA in situ) PMID:15501232; (embryonic stage 14, RNA in situ) PMID:15501232; 2 more
- Nplp1 (Neuropeptide-like precursor 1): (embryonic stage 17, RNA in situ) PMID:23010511; (embryonic stage 16, RNA in situ) PMID:23010511
- odd (odd skipped): (embryonic stage 15, RNA in situ) PMID:15501232; (embryonic stage 16, RNA in situ) PMID:15501232; 2 more
- pdm2 (POU domain protein 2): (embryonic stage 13, RNA in situ) PMID:15501232; (embryonic stage 16, RNA in situ) PMID:15501232; 2 more
- per (period): (embryonic stage 17, RNA in situ) PMID:23010511; (embryonic stage 17, in situ reporter) PMID:16631157; 1 more
- pita (pita): (embryonic stage 14, RNA in situ) PMID:15501232; (embryonic stage 15, RNA in situ) PMID:15501232; 2 more
- pros (prospero): (embryonic stage 17, immunohistochemistry) PMID:16631157; (embryonic stage 13, immunohistochemistry) PMID:16631157
- ref(2)P (refractory to sigma P): (embryonic stage 16, RNA in situ) PMID:15501232; (embryonic stage 14, RNA in situ) PMID:15501232; 2 more
- sim (single-minded): (embryonic stage 13, immunohistochemistry) PMID:16631157; (embryonic stage 17, immunohistochemistry) PMID:16631157
- spdo (sanpodo): (embryonic stage 13, immunohistochemistry) PMID:16631157
- Sulf1 (Sulfated): (embryonic stage 13, RNA in situ) PMID:15501232; (embryonic stage 16, RNA in situ) PMID:15501232; 2 more
- tap (target of Poxn): (embryonic stage 15, RNA in situ) PMID:15501232; (embryonic stage 16, RNA in situ) PMID:15501232; 2 more
- Traf4 (TNF-receptor-associated factor 4): (embryonic stage 16, RNA in situ) PMID:15501232; (embryonic stage 13, RNA in situ) PMID:15501232; 2 more
- VGAT (Vesicular GABA Transporter): (embryonic stage 17, RNA in situ) PMID:16631157
- wor (worniu): (embryonic stage 13, RNA in situ) PMID:15501232; (embryonic stage 13, RNA in situ) PMID:16631157; 3 more
- zld (zelda): (embryonic stage 15, RNA in situ) PMID:22537497; (embryonic stage 16, RNA in situ) PMID:22537497

Structure: lineage MNB primary interneuron
Primary interneuron that develops from neuroblast MNB. At the late embryonic stage, a cluster of 5-8 of these cells is located at the midline at the anterior segmental border of each neuromere.
Identifier: FBbt:00111616
Parent terms: is a MNB lineage primary neuron; is a primary interneuron
